Organism: Homo sapiens
Source: Alliance of Genome Resources disease annotations
Evidence codes: IAGP association of genotype and phenotype

Associated genes (1):
- GCLC (glutamate-cysteine ligase catalytic subunit): implicated, IAGP

Disease: congenital nonspherocytic hemolytic anemia 7
An amino acid metabolic disorder and a congenital nonspherocytic hemolytic anemia that is characterized by decreased levels of cellular glutathione and gamma-glutamylcysteine and hemolytic anemia that has material basis in homozygous or compound heterozygous mutation in the GCLC gene on chromosome 6p12.1.
Identifier: DOID:0111681
Synonyms: CNSHA7; gamma-glutamylcysteine synthetase deficiency; glutamate-cysteine ligase deficiency; hemolytic anemia due to gamma-glutamylcysteine synthetase deficiency
Parent terms: is a autosomal recessive disease; is a congenital nonspherocytic hemolytic anemia; is a amino acid metabolic disorder
